Transcription factor: KLF13 (KLF transcription factor 13)
Species: Homo sapiens
Database: ChEA3, GTEx co-expression library
Content: the 300 genes whose expression follows the factor's most closely across GTEx samples

Co-expressed genes (300):
CYB561D1, PTK2B, ZNF740, GPRIN2, KDM4C, HTT, NFE2L3, IL16, CHD7, PLEKHD1, SLC22A31, LINC01619, USP3, CHD8, UBASH3B, CBFA2T3, ESYT3, PRPF38B, TGFBRAP1, IFT43, SRGAP2B, ACP7, SRGAP2C, MMP24, FAM13A-AS1,
UBE4A, ATP6V0A2, TAS2R4, ZNF224, TRMT9B, HEATR5B, ZNF317, CAMKK2, RPS6KA4, HNRNPUL2, LINC00562, ATP1A1, MROH1, CHN2, RTL10, NCR3LG1, KMT2D, CCDC90B, PRKCZ-AS1, PIKFYVE, PROSER1, SKOR1, PCDHA12, HECTD4, RAB37,
FBXW2, ANKS6, SIPA1L3, OSBPL10, FLT3, SARNP, AKAIN1, FAT2, NSD1, EN2, ZP2, SEM1, JADE2, ZIC4, GABRA6, TMEM266, LDLRAP1, SMARCD2, MIRLET7BHG, CREM, KCNC1, BARHL2, SLC36A1, RNF7, CBLN3,
SLC26A5, BBS9, PLXNA2, TIAM1, MICAL2, NEUROD1, KLHL18, PCDHA11, ALS2, GRM4, PDPK1, EPB41, KCNK9, MIR124-1HG, GRIN2C, CACNA1A, PPFIA4, MTCL2, WSCD2, CBLN1, CNPY1, CARHSP1, C10orf95, DISP2, SEL1L3,
ZIC3, NEUROD2, ETV1, TET3, PAXIP1, ZIC5, LINC00852, C20orf204, SPEN, SKI, GABRD, TLX3, ZIC2, ATXN2, ZIC1, BARHL1, UNCX, CRTAM, ZNF530, PCDHA8, LINC02010, PCDHA4, FGF3, SRRM4, CCDC74A,
ZNF324, TFAP2E, TSPAN6, TRIM67, SWI5, SHISA8, DHDDS, ATXN1L, PRR35, PKIB, TRIM3, CDH22, RELN, CACNA1F, PWWP2A, GRM1, ZBTB24, CNTN6, CADPS2, PLEKHG5, NPTX1, TPRN, SLC6A7, ZNF682, KCNC3,
MKRN2OS, TRIM62, KCNAB3, GAS7, SLC8A2, VPS51, SLC35F4, SFXN3, SMCR8, SLC68A1, SNX30, PAX6, PCF11, ZNF439, DIRAS2, TMEM145, TMEM164, ADAM11, PAXIP1-DT, PISD, SYT2, CCDC175, ZNF33A, VSX1, IL17RD,
PAG1, CEP112, GALNT9, TMEM163, PIGS, MTCL1, MCM3AP-AS1, NAALAD2, ZBTB18, XKR7, CCDC177, WASHC3, MAB21L1, PKD1, ZFYVE28, DPCD, MEGF11, CKMT1B, TRMT112, ZBED4, IFT74, BRICD5, MCF2L, MDGA1, ATG2B,
STK3, TLE2, MT-ND5, ANK3, SMARCA1, NME4, ING3, SCML2, TMEM151B, DAB2IP, GGPS1, TRIM11, DEF8, ADAM22, COPS6, HID1, TRIM65, C8orf34-AS1, MTMR4, MYT1, GTF2A2, IAH1, PACRGL, CAMK4, FSTL5,
MIR573, COPS7B, PCDHA10, PRCD, ZNF551, ELOB, CPLX4, ENO2, LINC01772, RASGRF1, TBCA, NCOA6, STXBP5L, KRTAP5-AS1, JADE1, TMEM178A, AFF2, GPATCH8, LY6G5B, JMJD7, RPAP2, ITPRID2, LCN8, PCDHGC4, NDN,
NREP, CLK4, SCN2A, MRPL51, ZFYVE26, RAD54L2, ABCA3, HPS6, FAM131C, ZNF587B, RTN4R, SLC24A5, IFT22, ANKRD42, DCUN1D4, OCLN, GIT2, BMF, OTULINL, C14orf132, SLC35E2A, TMC2, ABLIM1, CCSAP, OIP5-AS1,
LINC00304, DGCR2, MYCBP2, GACAT2, KRABD5, ZNF549, WFIKKN1, SHF, CA10, DIP2B, SMPDL3B, PHF13, TNFRSF25, BANF1, PRRC2B, SCRT2, SUPT3H, HPCAL1, ZIK1, DBR1, SKIC3, BIRC6, TTC3-AS1, ELAVL3, DGCR6L
